Gene set: glial cell development (GO:0021782)
Species: Drosophila melanogaster
Database: FlyEnrichr library GO Biological Process GeneRIF Predicted zscore
Set type: genes predicted for the term from their co-expression with genes already linked to it

Genes (69):
- psq (pipsqueak)
- smo (smoothened)
- dlp (dally-like)
- mth (methuselah)
- Doc1 (Dorsocross1)
- salm (spalt major)
- trn (tartan)
- bowl (brother of odd with entrails limited)
- sas (stranded at second)
- Tollo (tollo)
- noc (no ocelli)
- exd (extradenticle)
- crb (crumbs)
- bou (boudin)
- ec (echinus)
- mirr (mirror)
- Nrx-IV (Neurexin IV)
- 18w (18 wheeler)
- hbs (hibris)
- fz (frizzled)
- ptc (patched)
- sinu (sinuous)
- grh (grainy head)
- Ser (Serrate)
- CtBP (C-terminal Binding Protein)
- heph (hephaestus)
- ds (dachsous)
- fj (four-jointed)
- Doc2 (Dorsocross2)
- Delta (delta)
- kkv (krotzkopf verkehrt)
- Lac (Lachesin)
- ft (fat)
- jing (jing)
- pyd (polychaetoid)
- hid (head involution defective)
- grn (grain)
- hh (hedgehog)
- sca (scabrous)
- sdk (sidekick)
- ogre (optic ganglion reduced)
- nkd (naked cuticle)
- Nrg (Neuroglian)
- hth (homothorax)
- Wnt5 (Wnt oncogene analog 5)
- emc (extra macrochaetae)
- drl (derailed)
- Gli (Gliotactin)
- Egfr (Epidermal growth factor receptor)
- en (engrailed)
- Dcp-1 (Death caspase-1)
- Fas3 (Fasciclin 3)
- wls (wntless)
- Dlish (Dachs ligand with SH3s)
- Inx2 (Innexin 2)
- uif (uninflatable)
- Inx3 (Innexin 3)
- dpp (decapentaplegic)
- tld (tolloid)
- wg (wingless)
- ihog (interference hedgehog)
- robo2 (roundabout 2)
- PlexB (Plexin B)
- shg (shotgun)
- fz2 (frizzled 2)
- ed (echinoid)
- pzg (putzig)
- tkv (thickveins)
- ci (cubitus interruptus)
